Organism: Homo sapiens
Source: Harmonizome dataset DisGeNET Gene-Disease Associations
Set type: disease
Association: gene-disease associations curated from genetic association studies
Measurement: genetic association by data aggregation from genome-wide association and other genetic association studies

Genes (10):
- ABCB1 (ATP binding cassette subfamily B member 1)
- ALK (ALK receptor tyrosine kinase)
- CTNNB1 (catenin beta 1)
- EGFR (epidermal growth factor receptor)
- ERBB2 (erb-b2 receptor tyrosine kinase 2)
- KIT (KIT proto-oncogene, receptor tyrosine kinase)
- KRAS (KRas proto-oncogene, GTPase)
- SST (somatostatin)
- TBC1D9 (TBC1 domain family member 9)
- TP53 (tumor protein p53)

Gene set: Pulmonary Blastoma
An embryoma and malignant neoplasm of lung that derives_from tissues of the lung and derives_from pleura (a thin layer of tissue that covers the lungs and lines the interior wall of the chest cavity). It is most commonly effects children. (Human Disease Ontology, DOID_4765)
Link: https://www.disgenet.org/browser/0/1/0/C0206629
